mucopolysaccharidosis type IVB
Rattus norvegicus, Rat Genome Database disease ontology annotations

A mucopolysaccharidosis IV characterized by skeletal dysplasia, corneal clouding, and increased urinary keratan sulfate excretion that has material basis in homozygous or compound heterozygous mutation in the GLB1 gene on chromosome 3p22.3.

Identifier: DOID:0111392
Synonyms: beta-D-galactosidase deficiency; Morquio's disease Type B; Morquio disease B; Morquio disease type B; Morquio syndrome B; Morquio Syndrome, Type B
Parent terms: is a autosomal recessive disease; is a mucopolysaccharidosis IV
Evidence codes: ISO sequence orthology

Genes annotated directly (1):
- Glb1 (galactosidase, beta 1): ISO from OMIM; ISO from ClinVar PMID:10338095
